Gene list: scyl1
Organism: Homo sapiens
Source: Harmonizome dataset GeneRIF Biological Term Annotations
Set type: biological term
Association: gene-biological term associations from literature-supported statements describing functions of genes
Measurement: association by literature curation
SCY1-like 1 (S. cerevisiae). This gene encodes a transcriptional regulator belonging to the SCY1-like family of kinase-like proteins. The protein has a divergent N-terminal kinase domain that is thought to be catalytically inactive, and can bind specific DNA sequences through its C-terminal domain. It activates transcription of the telomerase reverse transcriptase and DNA polymerase beta genes. The protein has been localized to the nucleus, and also to the cytoplasm and centrosomes during mitosis. Multiple transcript variants encoding different isoforms have been found for this gene. [provided by RefSeq, Jul 2008] (NCBI Entrez Gene Database, 57410)

Genes (3):
SCYL1, FTCD, USO1
